GO term: triphosphoric monoester hydrolase activity
Species: Xenopus laevis
Database: Gene Ontology annotations
Description: Catalysis of the hydrolysis of a triphosphoester to give a triphosphate group and a free hydroxyl group.
Identifier: GO:0016793
Parent terms: is a phosphoric ester hydrolase activity
Child terms with annotated genes: dGTPase activity (1); deoxynucleoside triphosphate hydrolase activity (1)
Aspect: molecular function
Evidence codes: ISS sequence or structural similarity

Genes annotated directly (1):
- samhd1.L (SAM domain and HD domain 1 L homeolog): enables, ISS
